Organism: Mus musculus
Source: miEAA, NPInter mature

microRNAs (10):
mmu-miR-708-3p mmu-miR-672-5p mmu-miR-511-5p mmu-miR-340-3p mmu-miR-187-3p mmu-miR-669f-3p mmu-miR-28a-3p mmu-miR-487b-3p mmu-miR-1964-3p mmu-miR-22-3p

microRNA set: Stk24
